Gene set: NEUROD1
Species: Homo sapiens
Database: Harmonizome dataset JASPAR Predicted Human Transcription Factor Targets 2025
Description: neuronal differentiation 1. This gene encodes a member of the NeuroD family of basic helix-loop-helix (bHLH) transcription factors. The protein forms heterodimers with other bHLH proteins and activates transcription of genes that contain a specific DNA sequence known as the E-box. It regulates expression of the insulin gene, and mutations in this gene result in type II diabetes mellitus. [provided by RefSeq, Jul 2008] (NCBI Entrez Gene Database, 4760)
Link: https://ncbi.nlm.nih.gov/gene/4760
Set type: transcription factor
Association: target gene-transcription factor associations predicted using known transcription factor binding site motifs
Measurement: association by computational motif search

Genes (2500):
IFNAR1, PPAN-P2RY11, TUBGCP2, KRTAP4-4, SLC39A13-AS1, KRTAP4-3, KRTAP4-6, KRTAP4-12, KRTAP4-1, KRTAP4-2, CSF2RA, KRTAP4-5, GGT5, KRTAP4-11, HAPLN4, KRTAP5-7, KRTAP4-8, CRLF2, H4C15, ASMTL, NECAB2, OR13J1, KRTAP5-2, SPTBN5, LINC02893,
KRTAP10-5, KRTAP2-2, KRTAP10-3, TACR2, H3C7, KRTAP16-1, CRYZ, SLC38A5, KRTAP2-3, SH2D3C, CD44, POLR1D, TSGA10IP, RCN3, LILRA6, MAPRE2, PRKCB, LLGL1, DOK7, MRPL40, KRTAP10-1, VTA1, KRTAP10-6, TYW3, FDPS,
KLK1, FTCD, ATP1A4, FAM110A, OPA3, GPR4, LY75-CD302, KRTAP5-1, MYH3, PKMYT1, PTMS, GNG14, MARVELD3, LCTL, PTPN20, SASH3, GEMIN4, GALP, ERLN, MRPL41, GUCA1B, ELANE, GGT7, NPIPA8, COX17,
GNG8, ZNF260, BHLHA9, STUB1, IL38, H2AB2, SYT8, OR56A5, BRMS1L, BTBD17, PRDM11, RRAGB, KRTAP10-2, PARP10, KRTAP5-4, KRTAP1-3, GUCA1ANB-GUCA1A, PRSS56, ERBB3, NTRK1, MC3R, FUT7, BPIFB1, GYPC, SERINC4,
SCN4A, AMIGO3, KRTAP11-1, ACSS2, CAPN8, PDPK1, TCHH, GHSR, MAG, TTR, DDX18, CRYBB1, ACHE, ARRB2, CERCAM, PGAM4, UMODL1, MAB21L4, SPC24, SPNS1, LACTBL1, NAT16, ATP2A1, TBPL2, TEX19,
KRTAP1-5, TRPM5, KCNQ1, RORA, CD1C, CALHM1, PTBP1, TSPAN32, KRTAP10-11, SLC25A34, MUSK, ANGPTL6, ENG, NEK10, RAB43, RAB3GAP2, TTLL10, IL1RN, KCNT2, MYO7B, PGAM2, DNASE1L2, DENND4B, HEATR6, CFAP73,
KRTAP12-1, PRKD2, ZFP82, KRTAP29-1, LINC02762, GMIP, OR7G3, NSD1, GPR151, PGAP1, CDH23, TMEM177, SRRM4, OR51A4, OPN1MW3, ACKR4, HMHB1, TPSG1, MLF2, CCL17, CCL28, HTRA1, DUT-AS1, ALDH3B1, DCP2,
SULT2B1, FDX2, SPINK9, TBC1D3G, OR2S2, OR2AE1, ASB10, LAMA4, SERPINA9, FGFRL1, WDTC1, OR8U3, SUV39H1, CLN5, MYMK, ASIC2, FTHL17, TRIM10, REP15, MPG, CPZ, ELF5, IL27, HCAR2, FOLR2,
CCL24, LITAF, FOXP3, FBXL15, NANOS1, GPIHBP1, SLC14A1, RUNDC3A, ZNF574, NAALADL1, TMEM213, BCKDHA, SLC38A1, POLR2J3, RAB10, SH3GL3, CADM4, CST9, LNX2, MT1HL1, ATP6V1B1, PSMC1, CUZD1, PDCD1, CYP3A7-CYP3A51P,
NOP9, ST20-MTHFS, CAPN5, BNIP1, SLC6A16, CNRIP1, PRMT2, PDCL2, RDH16, TUFT1, FN1, TELO2, NAT8, MREG, ANKRD40CL, AK1, PLCXD1, FPR3, SNX19, KLHL1, ANO9, LGALS16, EXOSC1, SLPI, C2CD4A,
SLC8A2, H3C13, CDHR5, USP32, FOXI1, GNPDA1, H2AC11, RHOD, SLC38A3, MRGPRD, ADAM11, XYLT2, PCNX4, GK5, TSPO, B3GNT8, MCF2L, SCYGR4, CNOT6, PCIF1, MTX1, SCNN1A, RALGPS2, IQCN, MEGF10,
FAM25G, SPEM2, OR10T2, ATP2A3, LEFTY2, DNAJC5, RGS8, PILRA, NEURL2, SPRR1A, LRIF1, MKS1, PRCC, F8A3, SYCP2, LAPTM5, P2RY4, FGF23, ITGB7, LCK, THSD7A, SFTPA1, EDN2, ZDHHC12, SEC14L4,
OR1D5, BLVRA, DHRS4, LRRC37A3, CD164L2, CYP17A1, CELF3, TNFRSF1B, DHRS1, ALG2, SGPP1, SPAM1, RBM48, SEMA4A, TMEM132A, MAN2C1, MMP1, MOGAT1, SLC48A1, SEPTIN3, MACF1, ARK2C, INPP5B, ERVW-1, THEM5,
SVOPL, RAPGEFL1, SIAH1, PTP4A1, LOXL4, PDE1A, TRIM31, TRIM27, MPZ, SUN3, INSIG1, TREM2, PIGU, NLRP2B, ESYT3, IL17RC, FOXN1, PRAMEF26, OR52E2, LILRA4, OR4C5, OR5M8, SPADH, SACK1A, LIMD1,
WDR38, PVALB, UCN2, ATP13A1, OR10J5, OGG1, RBCK1, TESPA1, ARHGEF1, PCP4L1, CTRL, DLL3, MUC3B, DGCR6L, ADORA3, WFDC5, GUCA2B, PSG4, LTA, RHOH, KLF18, LRTM2, CLBA1, LGALS7B, TINAGL1,
LIPE, METAP1, FPGT-TNNI3K, KCNJ15, HCAR3, HID1, CPA2, TBC1D3I, LUZP4, TBC1D3K, TBC1D3E, RBPJ, CYP26A1, HEATR9, FAM131B, LIPF, HSCB, RIMBP3B, GJC2, NR5A1, OR1N2, PDE4C, OR4C46, EIF5AL1, OR8B4,
BATF3, PTRH2, IFFO2, NRSN2, SMIM24, POU2AF1, SLC9A7, ICAM3, CLXN, USP2, MIURF, ST8SIA1, OCSTAMP, MAS1L, SHCBP1, ANKRD37, MYOCD, LRRC8C-DT, OR11L1, OTOP3, INA, PELI3, CLEC2L, PDGFRB, PRAMEF10,
NANOS3, FECH, KRT31, IFI44, KHNYN, ADIG, ETV3L, RAB26, ENTPD1, CHAMP1, ALDH3B2, PSMD9, SLC2A7, MRPL23, PTGDR2, ZNG1F, ZNF485, FAM20C, PLEKHG2, PPP1CA, ALDH1A3, CNNM2, POTEA, PRAMEF6, LTBP3,
IL12B, ZNF761, ANKRD65, NKPD1, TAGLN2, PVRIG, EPS8L2, IFNA5, DCDC2B, F2RL3, DCTN6, BAALC, TMEM45B, ARSH, IFIH1, GCA, HDGF, TJP3, MBL2, MIPEP, OR51G1, SNRPB2, HSD17B8, HDAC10, TGFB3,
RSL24D1, POLGARF, ADGRD2, RPS27A, LRRC10, RASAL1, IFI30, GJD3, CDX4, H2AC19, KRTAP10-7, PHOX2A, UVSSA, SLC6A1, CEP89, HEMK1, BCL7A, ERP27, GPSM2, ZDHHC16, CHMP4C, CPEB4, CYP2A6, FAF2, HSPB1,
RASAL3, BUB1B-PAK6, CRABP2, KRTAP9-4, CIBAR1, EPX, KRI1, PROKR1, AURKAIP1, DHX8, PABIR2, OR2M7, COLEC12, IL9, ACTR5, MROH1, OR7G1, BUB1, MICALL1, RAB18, PPM1M, SHPK, INSL3, PLA2G2D, IKZF4,
BTBD16, CNOT4, RTP1, MYH7, PTH1R, VEZF1, IFNL3, FHIT, LEFTY1, OLIG3, OSTC, BTBD19, HSD17B10, IL22, APELA, RGPD5, ZNF648, FXYD2, NARS2, KLC3, GUK1, LARGE2, KLK11, SNX33, TTF2,
SLC6A9, KCNN1, XYLB, SUPT4H1, AMT, AGAP5, ATP1A3, IL17RE, MSRB2, HPCA, ITIH3, TRIM38, CHRND, INSRR, NINJ2, MOGAT3, WNT16, RAPH1, ENPP6, FBXO44, SLC7A6, FKBP10, KRTAP1-4, IER3, LGALS4,
GPRIN1, CD1E, PSMB11, GCFC2, LTB, CBR1, WDR24, FLNA, RNASEH2A, ZDHHC13, OR5B21, SSU72L4, PRLH, TMIGD2, GALNT18, ADGRG5, SSU72L2, ANKRD44, ZNF219, VIL1, CPNE4, MRPL13, OR52B2, DNMT3L, CYP3A43,
CLCN1, MAFK, SLC16A8, FCGBP, TUBG1, ZAP70, TRIM6-TRIM34, SEC14L6, DENND3, AFF4, VWA7, SSC4D, IFNA13, CHEK2, SPINK4, E2F6, MAGED4, LONRF1, DBNL, RPN1, CHADL, ANKRD29, SF3A3, NYX, DYM,
HNF1A, STX3, ZNF282, ARTN, OR5P2, GALR3, HHIPL2, BCAR3, LNX1, GNMT, PRPF38B, THSD8, LXN, CYP1A1, MMGT1, HYAL2, SCMH1, MTHFR, GPR20, ARFGAP3, ADPRS, KRTAP13-2, TTC22, TSPOAP1, PAQR6,
DUSP12, LRP5, KRTAP1-1, SRMS, STAT5A, XTBD1, TPRG1, CAMK1G, SLC1A7, OGFR, EIF3G, KRTAP12-2, AKAP4, OR52R1, OR1N1, GJD2, OXCT2, SUN1, PRB2, UBQLN3, GDF2, AMELX, FAM236C, CIBAR2, HTR6,
POLL, POLM, MMP11, UGT1A5, TOR4A, PLPBP, TPGS1, ST3GAL5, LRIG3, H2BC4, SLC25A35, DTD1, SSH1, C3, NR2E3, WHR1, DIO3, GPR152, CABP4, FZD8, FZD4, GLTP, LY6G6C, PHLDB1, ADAM2,
ANKRD62, CYBA, TH, LRRC1, GARS1, CALML6, ATN1, TUBB, KLHL34, DNAJC14, SEC61B, HOMER2, TDRKH, CLDN19, GLRX, SLC35E2B, TRIM29, MIA3, TAS1R2, SLC39A11, FAM228A, FHOD1, TMEM210, VSIG10L, UNC13D,
MT1G, CRNN, ARL8A, UBA6, TRAPPC9, SYNE4, CRCT1, TAFA5, CROCC2, H2AC4, BORCS6, CCM2, SLC6A2, ZBTB44, OR1G1, SLC35G3, CST5, ENDOU, HOOK2, VPS37C, HSFX4, THBD, BMP15, LMAN1, RTL6,
SCN3B, PCDHB16, CFAP43, ASAH2, CTSG, SSR4, AKAIN1, LAYN, AP3S2, TRAPPC14, GPR15LG, BPIFB4, CCL11, MEFV, ZNF133, TRIM7, ADAM32, JCHAIN, CIB4, VASH1, IL5RA, IFNA21, A1BG, HAMP, OR4C12,
ADGRG1, OR5AC2, FOLR3, TAGLN3, RXRA, GNRH2, OR1J1, TOGARAM2, ELK4, SYS1, DRD5, GALNT5, THRSP, KRTAP3-2, AP1M2, NDUFA9, AKAP3, NAT14, CCDC73, ATF3, OR51A2, OCM2, CRIPTO3, C5AR2, KRT33B,
OR9Q1, PRR13, SFT2D1, PLPP7, AK8, SELENBP1, OR1E2, NOX5, SLC9A8, PLA2G2F, F8A1, F8A2, DAW1, PLA2G2E, OR10X1, PSG6, LY9, TRIM11, DNTT, ZNF404, ZBTB32, UPF1, ZCWPW2, PDZK1IP1, TAAR5,
KRTAP13-1, IFNA16, CYP2W1, HSD3B1, FEZF1, AXL, NPRL2, SNRNP27, CHGA, NTN5, ATAT1, PKN1, USP6, EREG, NR1D1, IQCF1, ARMC3, COLQ, MKRN2OS, ATF6B, RNF185, FPGT, ADGRA1, RAX2, DUSP22,
TRIM25, PIAS1, TMEM208, PHETA1, RASIP1, IFI6, CACHD1, TBC1D10C, TTBK1, COL5A2, WWC1, IQCJ-SCHIP1, EDN3, TNFRSF17, TP53BP1, USP3, NMT1, HGFAC, YTHDF2, SH3BP1, ZNF584, EFCC1, CLPB, CYP4F12, MSANTD1,
NHSL3, CCN6, PPM1K, JAKMIP3, PRR20G, FNDC10, DDB1, PDE9A, TSKU, KREMEN1, TATDN1, MOCS2, MXRA8, DAPL1, ACTC1, TRPV5, DOK1, PTPRU, FAM240B, GPAM, OPALIN, KYAT1, TAS2R60, CPAMD8, SAMTOR,
RHOQ, IRAG1, TGIF2-RAB5IF, CDK5RAP2, DNAH9, SPEF1, VSTM2B, PPFIA4, ASCL5, VIT, XAGE1A, HINFP, TLR9, DNAJC7, POU5F2, MZB1, MCMDC2, SIDT1, ACAA1, AQP6, MYLK2, BRME1, MAPK8IP3, DCTN2, CNNM1,
MUC17, TMEM91, RGS18, GRAMD1B, SH2D1B, PABPC1L, KRT82, H2AB1, MACROD1, SPSB1, SLC7A11, PPP1R3E, OR10H2, CAV3, TMEM204, NXT1, ADNP2, PRR23B, MRPS11, MRPL46, LALBA, CD22, ZNF212, CLCA2, BFSP2,
NCAPG2, DENND2B, SHROOM1, GPR82, PRAMEF11, PRAMEF4, OTULIN-DT, PARG, TINCR, ZNF606-AS1, CRABP1, KCTD11, EMILIN1, AGXT, HGS, DBT, CPSF6, ZNF185, TEX9, UCN3, IL17REL, CA14, TBATA, TTC39A, PRSS3,
POTEJ, STK39, ACSF2, CCDC80, OR5F1, KRTAP3-3, SSX1, LTO1, TMEM151A, VPS26C, WFIKKN2, CATIP, EFEMP1, EEF1AKMT4-ECE2, MECOM, SLC5A9, PTGFR, OR8K5, TP53TG5, INMT, COX8A, BCAS1, CTRB1, CDK15, TMEM182,
SLC67A2, CYP51A1, TSR2, TPO, CDYL, PRCD, PPIF, ABCD2, C1QC, SULT1C4, ILF3, RBMY1D, LKAAEAR1, AQP2, PDZD11, VMA21, EXOC3L1, ZNF541, BSN, ZNF138, BCR, INPP5J, NACA2, ZNF274, ZNF66,
GALK1, APLP2, GFY, OR4K3, PCDHB10, GPR34, RNF186, SCARB2, PSMB6, GPR17, BCL3, TUBB4A, ZNF286A, KRTAP17-1, SPINK1, TMED10, C1QTNF5, MACC1, RDH11, INS-IGF2, INS, RNF166, CTU2, PCARE, TSLIG3A,
KLK4, VEGFA, PEAK1, POTEH, HMG20A, TNIP1, TIA1, PMEPA1, KRTAP5-11, SLC46A2, FCGR2B, INSL5, SMIM17, CYP20A1, LIN7A, PKNOX1, OC90, ADCK5, GRHL3, IFRD1, MYOM2, FREY1, ACY3, NLGN4Y, RTN4R,
FGF6, TRIM16, FUOM, ASIC3, DNAJB8, SLC22A1, PDE1B, SCAPER, CCDC22, LEMD3, TSSK1B, CACNB3, ZNRF4, MKLN1, NUP62CL, PHYHIP, LIF, ZNG1A, DLGAP3, OR5M11, OPCML, CNPY1, ANKRD2, SCOC, LHFPL5,
PRR19, FA2H, LTBR, CCR9, TENM1, CYP2S1, TPM4, MLPH, MGAT4D, SCN2B, SSX4, SIN3B, RCSD1, MS4A10, NCR2, MTLN, FAM124B, PSTPIP1, ARID3C, LGALS12, B4GALNT4, PPIAL4E, MPL, PANO1, KCNN2,
HTR3E, DNAJB2, FCRLA, ZC3H7A, OR13C3, RNF11, OR2T12, OR13C2, OR13C9, SHISA7, TRIM51, SKOR1, THRA, MAN2B2, SCX, OR5M9, OXER1, EIF1AY, ICAM5, REEP4, PGLYRP4, CDH17, FAM86B2, FAM86B1, CABP5,
PCDHB1, TJP2, SCGB1C2, TMEM81, MAPK6, GLIPR1L1, GRIK5, RREB1, LY6G5C, SLAMF8, KRTAP6-1, VPS33B, GGACT, FATE1, ZSCAN4, SLC16A5, NR1H2, KDELR3, THBS3, KRT39, ITPRIPL2, SLC25A42, CHRM4, NPPA, CLDN18,
FMC1-LUC7L2, FASTKD3, MYOC, ABCG1, NAA35, FCN2, GH1, ZNF385C, CTSW, MX2, ZNF567, DYDC1, FAM107A, CADPS, HERPUD1, ITGA9, POMGNT2, FUT8, TEAD4, NAP1L2, PACS1, VPS51, KIAA1755, PTMA, UAP1L1,
ZC2HC1A, FSD1L, IDNK, USPL1, OR2Y1, PEA15, TMEM178A, CPPED1, HCAR1, OR10G6, MTNAP1, TEN1, LRRC8D, VAMP7, CLEC1B, GRIFIN, ATXN3L, SLC39A10, SPMAP2L, TAS2R38, USP25, CAMK1, ZNF396, SERPIND1, HSPA12B,
ZDHHC24, RANBP17, LRRC15, ZBED2, DENND10, GPR179, APOL4, P3H4, CLEC14A, PDGFRL, TMEM121, DIMT1, TRIM15, SLC17A3, DEFA6, ABCC3, OR51M1, MAGEA2B, YEATS2, GSX1, SCGB1D1, GLI4, EML2, SOAT2, CYP1B1,
AGA-DT, TCIRG1, SMOX, SLC45A1, RAVER2, NXPH3, STATH, TEX44, IFT122, WDR73, TFF1, TMEM165, SMIM30, CFHR5, GSTT2B, BIRC3, ARAF, PGM2L1, VSIG2, FICD, WIPI1, PCDHA4, MORC3, ANKRD66, SCT,
TCEAL6, RNASE7, LRFN4, ADO, LGI2, DRICH1, NELL1, HS3ST4, CYB5R3, APOB, CCNE1, NIPAL1, CCDC152, WTIP, ADAMTS19, SH3D19, ANGPTL2, MTO1, HACD4, FAM209A, LONRF3, FUCA2, NAPEPLD, RPS21, PFDN4,
COPZ2, SMIM41, METTL25B, EIF3C, CENPE, SLC38A7, GPATCH2L, ASB16, DOK3, LTF, CEP164, KCNK4, SPDYC, RNASE1, KRTAP9-2, ATL3, KRTAP13-4, CCNDBP1, CLSTN3, PHYHD1, TNFRSF9, BLCAP, SUSD6, KRTAP24-1, PLP1,
CPE, CRADD, PXDNL, DZIP1L, PPP5C, CDH5, COX6A1, PKN2, RPSA, ARRDC4, PLS1, TMEM191C, ARHGAP9, KIF18B, ZNF689, GCGR, BMP8A, BGN, SMR3A, RAB1B, SLC9A5, LRRC17, SBK1, KRT77, FAM89B,
SPOCK2, ENO2, SCPEP1, TYSND1, AQP7, NR1H4, FGG, ALG1L2, DEPTOR, KLHL18, DEAF1, RUSF1, GADD45G, CH25H, LRRC8C, PLEKHG4, PRPF6, KRTAP12-4, MYNN, SSU72L1, KCNQ4, CTNS, DNHD1, ADAMTSL2, INO80E,
GPR63, ETF1, NOAZFP, FAM90A1, NLRP3, NDUFAB1, SPPL2C, PDCD1LG2, DDTL, REXO2, CADPS2, PABPC1L2A, TNNI2, CRPPA, EPN2, CDK3, RDH8, RBM4, MOSPD1, DEFB124, PTK7, KCNAB2, H1-8, CHRNG, PRAM1,
LDHD, ZNF521, GOLGA8B, ATP8B4, PLEKHH1, OSR2, CGB7, DLC1, XRCC4, FIBCD1, ADGRD1, ITM2C, OR52L1, OR52E6, OR2V1, LGALS3, ZNF317, GOLGA6L10, INTS1, EMID1, MFSD6L, TUBA3D, PRKACG, MANF, SIRT1,
ACOT2, IL22RA1, KBTBD7, BRIP1, SRPX2, KRTAP9-3, NOP53, EPN3, DHX34, GPNMB, LGSN, CIDEC, C1R, ZNF747, RCAN2, PGAM5, PHF21A, H2AC1, TFAP4, OGFRL1, FBLN5, B3GNT7, PRELID3A, OR10K2, TAAR2,
HPCAL1, MMP28, TTLL9, LDB2, EVPL, MFAP5, TPRG1L, IL3, PDE4A, APOBEC4, ARPC5L, MYO16, TFR2, ECRG4, UBE2D2, HSD17B4, WNT3, SPPL2A, GPR108, PRKAB2, TNFRSF18, WT1, CCDC171, RNASE2, RHOV,
CKMT1A, CKMT1B, LSMEM2, TMEM140, LCAT, P2RX1, ABCG5, RDH5, ATP6V0B, OR6B1, MAP3K13, LILRB5, NELFB, ZNF705G, LRGUK, MIER1, DNAI4, TMBIM1, SLC35G1, SND1, PIDD1, CTSH, IL31, NKG7, CREB3L3,
PLIN2, SUN5, GALNT12, MZF1, NMBR, POLR2H, IQSEC2, ZNF197, MYL9, SEMA3F, FAM221B, COMMD10, MPV17L, HRURF, ZNF273, CARD16, SPATA13, OR5M10, SPAG7, CAMK2A, CTSD, KLRD1, ITGB6, RAB7B, SCYGR6,
SLC23A1, RNF44, CPA4, RAB22A, CRYGB, DYNLL2, CDC50A, SFRP5, OSCP1, VIRMA, TMEM109, RBM6, OR6T1, NPNT, TEX13C, ALDH1L1, GIMAP6, PRKAG1, NDUFA12, ZNF75D, ZNF449, MCPH1, TMEM209, HRCT1, USP47,
CBY3, ERP44, CNTNAP2, HLA-DRB3, LYSMD4, TMT1A, MEOX2, PCK2, MPPED1, PEDS1, PIGH, UXT, PPM1N, GCNT4, CCDC134, PLEKHF1, TOMM20L, DEFB113, TRPT1, SRP19, TMEM205, BZW1, EGFL8, SDR9C7, PEMT,
BCL10, CAPZB, CYB561D1, GPR139, ACER2, LPCAT3, RAB41, GSDMA, MRPL30, ABCA3, KIF19, SLC25A20, OR1S2, RNF175, WBP2NL, SMIM7, DNAJB5, NPFF, RRP7A, NUPR1, MYG1, TMC6, GTSF1L, GRB7, ACTL7B,
RGS16, CCDC142, RINL, NUGGC, TMPRSS6, PTRH1, KRT14, KCNB2, ZNF81, NAA11, CTDSP1, OR10V1, OR10Q1, PODNL1, NFXL1, RIMS4, SCNN1D, DSC3, SMIM43, FAM76A, TMEM163, DTX1, CEP104, RBM25, SQSTM1,
USP48, INHA, OBP2A, FMNL2, ACTN3, E2F4, CHST5, ARHGEF16, EOGT, ZIM2, LSR, PEG3, CNBP, CLPTM1L, GTPBP6, CCDC110, DNAJB1, ZNF559-ZNF177, ROBO3, RIIAD1, ZNF559, JRK, MYO7A, CNGA1, SEC14L3,
ETFDH, SURF1, SURF2, AEBP1, DRC7, CCDC71L, DCLRE1B, SCYGR2, PABPN1L, ZP4, PRSS36, ZNF385A, SELENOP, TRMT10A, ARHGEF17, MTTP, SIGMAR1, GAL3ST3, MED10, SLC38A6, TMEM134, TRMT5, SLIT3, IRX5, TGFBR3L,
LRIG1, ZSWIM9, TMEM239, MYZAP, ZBED1, DHRSX, PHYHIPL, FSTL3, ADRA1D, STK24, WFS1, PXDN, SFXN5, STEAP1, DISP3, DOLPP1, PLIN3, SLURP2, IL9R, ADM5, OR2D2, ANAPC13, FAM90A17, FAM90A16, FAM90A9,
FAM90A15, FAM90A20, FAM90A5, FAM90A13, FAM90A8, FAM90A18, FAM90A14, FAM90A3, PTP4A3, NPIPA6, NBPF10, GET1, PKD2L1, SERINC2, ATOH8, ZNF658, TEKTIP1, SPDYE8, CDCA7L, CRB2, GPS1, ZNF831, PPT1, RPL32, SLC22A17,
MFGE8, FAM217B, GTF2H2, GOLGA8M, FAM50A, BAIAP2L1, ENTHD1, DMAP1, STXBP1, GPR84, NANOS2, NOTCH2NLB, NTN3, MAP6D1, AVPR1B, TBC1D7, KBTBD6, PLEKHG5, CRELD2, RNF227, MVB12A, BST2, JPH4, CXXC5, CATSPERQ,
LCE7A, EGFL6, OR13C5, LRPPRC, CPVL, CATSPER4, TDRD9, ELP2, PPP1R35, SLC39A6, JKAMP, L3HYPDH, GAS2, SKIL, DDIT4, ANKRD36, CXCR6, CPNE6, APOC1, BMP7, GRID1, SPDYE2B, SPDYE1, SPDYE2, PTK2B,
FABP5, WWC3, BIRC7, MEIS1, ARHGEF37, OVOL3, SUPT20HL1, KDELR2, IGF2, NFAM1, ADCY2, LEPROT, DNAJC13, CCAR2, PPY, RASSF4, MCC, FAM171B, GOT2, ZNF326, BAG1, AADACL3, CSNK1A1, CLN3, AQP12A,
ERC2, PRRC2B, PRELP, LILRA1, KLHL29, MPST, HAP1, PRDX2, MCM7, SPEGNB, FAM236B, NINJ1, SYTL4, VHLL, ZSWIM3, KRTDAP, OSBPL7, ZNF525, FNTA, GAGE10, FANCF, PGPEP1, GOLGB1, MRPS26, FOXL3,
CFAP107, SCN11A, WDR48, ERVK3-1, FUT2, AGRP, LMAN2, PLEKHM2, MPC2, MMP19, RBM12B, NPRL3, ATP1A2, ACTL10, LOC107987479, GRWD1, MAGEB6B, PSME2, PPARD, TMEM198, SPECC1L, ACSL6, PPFIBP1, SLC25A6, FAM47A,
TRAPPC11, RWDD4, ZG16, EID1, CELA2A, HBZ, HSFX3, PLCL2, MTMR1, KCNJ9, CYP2B6, INKA2, PTAFR, OR2H2, GABRR1, PRSS54, GINS3, CKM, SLC16A4, CXCL10, GRM7, TMEM151B, ADAM7, TCF21, SPAAR,
NDUFA5, CD69, H1-0, CSRNP1, C1QTNF9B, CACNA1A, MOGAT2, OAS2, STON1-GTF2A1L, TCEANC, RNF14, RAB7A, TTLL3, KCNK18, ODF1, SPACA9, CCR8, DHCR7, CIMAP1D, S100A6, REM1, CSF2RB, OR51F1, GOLIM4, CD180,
MAPK3, CLN8, TAFA2, SNX18, BOD1, CEP295NL, EIF3L, LRTM1, CALU, IFNA4, IFNA10, IFNA17, SLC19A1, TEX47, IFTAP, TXN2, DHRS7, H6PD, WNT8A, TAS2R5, SLC22A2, LHFPL7, STRIP1, GLT1D1, GLDC,
SULT1C3, SYTL1, SPATA31A3, CEACAM5, SYNPO, HDAC11, MMEL1, TMPPE, GLB1, TIMM44, KIAA2013, FAM181A, TMEM236, SMDT1, FAM131C, ZNF233, SCARF1, SLC29A4, LRRIQ3, GUCY2C, MLH3, ZC3H7B, CLTRN, ROBO4, AKIRIN1,
FGF21, DGKQ, OSBPL2, TM9SF4, ZMYM5, NACAD, ATAD3B, ZMAT3, MUSTN1, CLEC9A, PRR5L, KLK6, GPR87, VSIG4, TGM6, BCAR1, OR2G2, RIOK2, HAGHL, TSPAN11, UBE2Q2, CLCNKB, KIF1C, NSG2, SAMD3,
KRTAP10-8, POLA1, TMEM200A, TBXA2R, SYVN1, SCN9A, TTYH1, NCR3, APBA2, SBDS, NDUFB9, CYB5R4, TBX4, CIB3, MAP2K3, AP2B1, CTSA, ENKUR, SIGLEC1, LTC4S, FLT3LG, SLC26A3, TAB2, SPRR1B, LYPD8,
STPG4, TMEM82, MTRFR, IGSF22, CYP4F3, RTCB, THOP1, GLI3, ERGIC1, SEMA3B, GP6, CCDC27, ATG10, UBXN11, TFF2, ARID3A, CD68, IFNA7, TRIM65, ZNF331, ABLIM1, IL17RD, CDIPT, FAM167B, PRPH2,
CDHR4, LIME1, RAB20, ZNF395, LYRM2, PNLIPRP1, CYB5R5, SPRR4, OR1E1, TINAG, BHLHE22, ICE1, MPDU1, PAGE2, NFE2L1, ARHGEF2, CAMKK2, SLC51B, KCNA2, TOB2, RHOT1, LRRC4C, CNTN1, PODXL, HOMER3,
NUAK1, EMX2, TRPV2, CGB5, NUP54, DPM2, OR9G9, ADAP1, FOXO4, FAAH2, WASHC3, FADD, SLC36A1, URI1, PHKG1, CC2D1A, ARL5A, CRYBA1, CTU1, TRNT1, ABRAXAS1, TCF15, ZNF593OS, OR2A4, KRTAP19-6,
NDUFA1, RNF113A, PNPLA6, KLF2, VCX3B, VWC2L, CC2D2B, OR10AD1, NCOA5, CAMTA2, MAML2, CCDC25, G6PC2, CSF3R, KLHDC8A, RBX1, BNIP3L, OR4F15, PPP2R2B, TSPO2, EMCN, LHB, ASGR2, UBQLNL, RPL13A,
ZDHHC17, TMEM276-ZFTRAF1, ERLIN1, ACER1, KCND3, OR51T1, OPN1SW, SOX12, AMBP, CSPG5, GAST, OR2AT4, CIMIP7, BPIFA3, HIPK1, HOXA4, LDAH, OR13C4, PACRG, TMEM95, DHRS7C, SLC52A3, PTCHD4, FUT1, DGAT2,
SETMAR, MBD3L4, USH2A, OMP, MOCOS, SPAG16, TACC1, GGTA1, UBAP1, BMERB1, TAC4, DLGAP5, GOLT1A, PNPLA7, TBL3, SPI1, VCAM1, SEPSECS, TEF, SGCA, CD74, NANOGNB, CHORDC1, SIRPA, PRSS57,
NOL12, GGT6, CIROZ, ARFGAP2, DEXI, TMEM184C, MYBPH, STK40, PDCD5, XAB2, MYBPC2, GPR68, TRABD, ILRUN, TFAP2B, SLC13A3, PDE6G, ALOX5AP, CD37, FGD5, TPPP3, AQP12B, MRPL54, RNASET2, GKN1,
HILPDA, UTP4, SLC34A3, THY1, RNF228, PDCD6IP, CYP4A22, SLC35E1, ALDH1A2, BCL2L12, SNTG1, GZMK, SLC3A2, HSFX2, IFNB1, TMEM202, MAMLD1, TIMD4, PTCD2, S100A4, S100A3, GYG1, NMNAT2, TMEM52B, DMD,
FAM110D, ST6GALNAC4, GREP1, WDR31, ECT2L, KANTR, SPDL1, ZP2, SLC25A47, RCOR1, CDH9, OSCAR, NDUFA3, MEIS3, MILR1, GRM6, GPR33, AZIN2, CREB3L4, IL22RA2, ZFP92, GPA33, PNPLA4, SRRM3, TBP,
SPON2, NT5C2, NBPF11, OR6B2, OR2C1, ATRNL1, OLIG2, GPX6, SLC7A13, CECR2, CXXC1, OR6C70, FRZB, ZNF114, DEFB132, SLC25A22, PAGE2B, MEOX1, GNAZ, ACRBP, CNTRL, SMCO2, SPDYE13, FABP6, MVP,
CFB, LY6E, STPG1, FGF20, MRPL34, SPICP3, CTNNBL1, BDKRB1, ERMN, RGS21, AKIP1, GRPR, OR51I1, POTEM, CELSR1, VIPR1, NAA10, PLA2G15, EPCIP, LCE1C, CT45A8, DOCK2, PALLD, PPP1R3G, SIPA1,
FDXACB1, ATP7A, PGK1, TRIM4, PCSK2, MRGPRF, GPR158, MYO5C, ZNF467, APOA2, SUV39H2, NANOGP8, ZNF431, RFPL1, PPT2, TEKT5, IL33, SPACA5, ADRB2, SYT2, KCP, CNPY3, AKAP6, KCNIP3, KLHL38,
YWHAQ, SMARCD3, SLC67A1, CCNT1, SLC4A3, IL2RB, SNCG, ZNF426, B3GNT5, TTLL8, SERGEF, TRIML1, STK16, GLB1L, HSD17B13, GFAP, SYNM, RAB3A, KCNG2, CCL18, BRD9, TRIP13, BSPRY, OR9A4, LYAR,
ADIRF, TLR8, ANAPC10, MAP2K7, SSX5, POLR1A, CABP1, THBS1, WFDC9, F13A1, IFNA6, NSRP1, VWA3A, OGDH, CHD9NB, HTRA2, ARMS2, MRPS22, BMX, UBE2Z, ZNF358, GLRB, KIAA0408, IKBIP, CD38,
LY96, CST9L, COXFA4L2, MIDEAS, TMEM107, CELA1, LEAP2, DOCK3, RAB17, NDNF, NUDT14, SSPN, RAB28, USP14, ZNF85, NPY5R, ZNF70, PRIM1, RPL37, SPRYD4, VTN, MAP1LC3A, PANK1, FOXR2, TRIM32,
ALG10B, SPATA31E1, EPAS1, RHBDL3, TMX4, SLC25A48, TMEM233, SLC6A14, TOM1L2, ANKHD1-EIF4EBP3, NHSL2, RASGRP4, MTPAP, LRRC55, FAM24A, RFPL2, SLC47A2, NDUFS2, ITM2A, RBL1, VWDE, TMPRSS5, ITLN2, GADD45A, CLDN5,
NLRC3, PTPN4, TCAF1, GPR83, OR4F3, LILRB4, COL17A1, ZNF425, ZNF398, CABP7, FGFR2, TRPM1, CCDC183, NUP210L, CYP4B1, OR2T4, LMTK1, CEACAM19, CYYR1, GNPNAT1, CLCA1, ISLR, KLHL25, OTOA, CTRB2,
MPV17, TTC34, CNGA2, BPY2B, BPY2, FAM3D, AAK1, PM20D1, CYP4A11, LGALS9C, FGF1, SRSF9, WIPF2, GABRG1, HRH4, NADSYN1, PDHA2, TNRC6A, SACS, ESCO1, RSPH1, SLC25A13, XCL1, RPL12, LRSAM1,
NFIB, ITGAE, FAM47C, PRSS37, MTHFD2, PPIAL4D, PPIAL4G, FAM241B, NPTXR, CDH24, BORCS7, NLRP7, MAB21L3, ZNF625, CRIPT, PIGF, CTSV, SHTN1, NTM, LCN8, CBR3, TNKS, FAAP20, SORBS3, PNN,
ADM, ZBTB7C, ZNF709, EXOSC5, RNF113B, MS4A5, ATP5PB, KRABD4, ZNF215, RPE, SNX13, TBC1D26, CYSLTR2, CFAP53, CD79A, EFCAB7, SUB1, SP140, OR1J2, SLC35H1, PGPEP1L, RFX6, ARSI, EXD2, CDH11
